# 500 genes up-regulated by SARS-CoV-2 in human Lung Organoid cells at 24 hpi from GSE148697

Organism: Homo sapiens
Source: Enrichr library COVID-19 Related Gene Sets 2021
Set type: gene sets from coronavirus studies: infection signatures, host interactors and screen hits
Resource: https://maayanlab.cloud/covid19/

Genes (464):
HP, TP53, FADS1, PARP1, ASB4, MOB3C, TNC, CDKN2B, TNFAIP2, RAB3IP, KNOP1, RASSF4, NFKBIE, KCTD11, ELF3, EP400, CX3CL1, MGAT5, ITGA1, ADAM19, HLA-DQA1, CCL20, COL3A1, DUSP16, TAP2,
DACT3, DDX5, ZNF589, SGPP2, CASP8, ACAT2, IGSF3, RELB, SLIT3, CWC25, FHL1, CCDC80, GPX2, ZRSR2, ETS1, ALDH1A2, CTSS, IFNGR2, PTX3, MAP4K4, HSPA9, ICAM1, PPP1R15A, TREM1, DNAJA1,
FAM20A, ISM1, JAK1, SSBP3, CDC42SE1, MTOR, IL1RAP, ADAMTS9, FGA, FAM167A, ZBTB7A, TMEM63A, CARD6, NR3C2, IL1R1, SFRP1, APOB, MAT2A, MYO16, SERPINA4, PLA2G2A, TAPBP, DDX24, CNTNAP1, IL32,
CFI, KIF26B, APOA2, CDC37, TRIM22, PDE9A, ACE2, TNFRSF10B, KLHL5, CFH, VEGFA, ZFHX4, CCL2, MAP3K8, AHCYL2, PRPF3, BOC, DNAJC12, MTHFD1L, BTG2, COPB2, PARP14, TFE3, CKAP4, COL12A1,
TNIP1, ATG4A, NEURL3, WWC3, PNKD, NAMPT, CXCL1, TNFRSF11B, SLC25A37, KIAA1217, CLCN6, LRRN3, EFNB1, ITGA8, CSF1, SAA1, KCNMA1, HHIP, FLT1, FBXO10, LPGAT1, BMP5, FOXQ1, SMARCC2, SVIL,
ECE1, DOCK4, HMCN1, TMEM51, PRKCG, MUC13, CP, RIPK2, MYO10, MICAL3, VCAM1, CTSK, ZNF547, FKBP5, SETD5, LAMP5, PIP5K1A, PAPPA, SF3B2, FN1, ITGA5, SLC7A6, AFP, CCDC40, IFNAR2,
SAMD4A, TYMP, MRAS, TENM3, MAST2, MSRB3, STIP1, ABTB2, TGM2, NANS, GSDMB, SCAF4, C3, TANK, HOXD11, C1R, SLC2A14, ZNF211, CHDH, FTH1, ADAMTS1, ACSL5, DNAH5, MYC, IRF1,
CRIM1, FIP1L1, OPTN, MUC1, IFITM1, ITGB6, BIRC3, OSBP, SIPA1L1, TBX4, AREG, TAP1, HILPDA, STAP2, HOXB7, HDGF, SOD2, NKX3-1, S1PR3, GABARAPL1, TRAF3, SLC34A2, XYLT1, CXCL16, PLIN2,
KIF21B, CD83, APOL6, PCSK5, CXCL2, MYBPHL, DNAJC11, ADAM8, UQCRHL, RPS27, ANKRD11, CXCL6, IK, SP140L, TYMS, SBNO2, HOXD10, KIF2A, MANF, HIVEP2, EEF1A1, MXRA5, PRRT2, CXCL10, ARNT2,
GFRA1, SLFN5, B2M, PCDH10, UBR4, LRP4, SULF2, MGAT3, GABBR1, CFLAR, ZEB2, PIEZO2, CCR1, LRRTM4, SLC26A9, ZNF641, LTV1, STAT3, IL4R, PLCB4, TNF, PARP9, THY1, SRRM2, UBD,
COL5A2, HMGCS1, NFKB1, BHLHE40, ADAMTSL1, SNW1, IRAK2, CDC42EP2, ANKRD50, PATL1, IGF2, CTNNB1, AHNAK, IGFN1, ANXA2, RBM6, COL4A1, SCG2, PEA15, PLAU, IFNGR1, SDC4, SPRY4, ESRRB, PHF8,
TESC, TTC28, OAS3, PIEZO1, EDA2R, ZNF827, SIPA1L2, TICAM1, RAB15, CHST15, ALDH1L2, CXCL3, CTSE, ABR, COL16A1, ALPK2, IKBKE, PVRIG, SVEP1, JUNB, PARP8, CLDN2, KRABD5, SBF2, SCUBE2,
IGF2BP2, TNFRSF9, HNRNPAB, CFB, SGK1, SH3PXD2A, B3GNT7, SOCS3, OLR1, DNASE1, CXCL5, G0S2, TRIM14, EIF4G3, NCOA7, RRAD, CASC3, PPARD, VMP1, AKAP12, ACTA2, OSMR, NFKBIZ, TRPC3, HKDC1,
RND1, SLC6A14, TPM4, PNPLA3, MORC4, KCNE4, SERPINE1, HGD, BCL3, CELSR3, IFT57, EPB41L2, ACSS2, CSF3, TCOF1, ZNF337, MAB21L2, SERPINE2, PTGS2, CGNL1, LTB, LAMC2, IGF2BP1, RGL1, SLC2A6,
IFIT3, COL23A1, PLK2, LDLR, COL22A1, TRIP10, SULF1, PRSS12, IL17C, BACE2, LAMB1, THRB, FGG, ST3GAL1, HLA-B, ANKRD52, RPL36AL, PPIA, HIVEP1, WWC1, F3, KAT6A, SHANK3, EFNA1, FDPS,
TFEB, BCAR3, ROBO1, COLEC12, PDIA5, EPB41, SLC22A23, COL6A3, SERPINA3, PLSCR1, ANGPT2, LRRC55, PSTPIP2, SAT1, JAKMIP2, ZFP36, THBS1, WIPI1, IL23A, ROS1, CEBPB, HOXD9, LIF, NFE2L3, RNF213,
TGFBI, SLCO2A1, MAFF, FABP1, MPRIP, BEND3, LRG1, IGFBP3, EIF2B2, CEBPD, TRIO, RASGRP1, NFKBIA, HHLA2, MICAL2, ANKRD33B, CASP4, ASH1L, IER3, CXCL14, TNFAIP3, RPL41, PRRX1, LARP6, RPS24,
HUWE1, COL5A1, SLCO3A1, SYNPO, NFKB2, CHI3L2, GPATCH4, BCL6, HIF1A, NEO1, FBN2, CYTH1, EIF4G1, DAPP1, GBP2, RPL7, ABCA12, TMPRSS2, NFKBIB, SQSTM1, SPEN, DNAJB11, EHF, ZC3H12A, SERPINA1,
BCL9L, FGF11, SPINK1, MMP7, C1S, ANPEP, RFX5, PIM2, LOXL2, DST, MYL6, MYH10, FYCO1, KANK4

Study: GSE148697
